Organism: Homo sapiens
Source: Enrichr library GO Biological Process 2026
Set type: genes annotated to a Gene Ontology biological process
Resource: http://www.geneontology.org/

Genes (707):
PARP1 ROR1 IFI35 ASXL1 S100A12 TGFB3 ADRA2A MYORG IL11 IRAK3 TP53 PIK3R1 DGKQ SLC38A9 UXT TRAF2 ERBB2 EFNA5 DRD1 TNFSF11 GPS2 FGF23 MAZ CASP1 P2RX2
CLU AKR1C2 MUL1 RICTOR BOK EBI3 PINK1 APP NTS GOLT1B GH1 SIAH1 TLR7 EDA MSR1 USP17L2 TGFBR2 PDPK1 NMUR2 GDF6 PJA2 WLS MYDGF TMED4 DHX15
IL2RB TYRO3 IL6ST IRAK2 IL15 TRIM3 NODAL IRS1 SLCO3A1 TMEM9B MTOR F2R TNFSF14 S100A4 RSAD2 PTPRJ PUM1 GHR AKR1C3 KAT5 PLK2 SPRY2 DDRGK1 MAP4K4 DHX35
DUSP19 LRRK2 IL2RG WWC1 ROBO1 BID FGF10 TRIP6 TRIM26 IKBKE IL23A MIF MLST8 ERFE BIRC2 CASP8 IL1R1 ADRA2B HIP1 KRAS CD40 CSF1R PLPP3 IFIT5 PUM2
PPM1A RPS15 KDR HPSE NMI PRKN REL FLT4 CDKN2A GPER1 RPTOR RRAGD TSPAN6 SPHK1 SLC8A2 CCL4 SNW1 ANKRD17 BECN1 TXN GRM5 NMUR1 EXTL3 MAVS RXRA
NLRP12 LYN BAX STYXL1 NLRP3 FAM110C BCL2L11 BMP10 ERC1 FGF7 SECTM1 FGF5 CORO7 SLC44A2 DDX60 OSM DHX36 CX3CR1 IQGAP1 CANT1 IL34 F7 IL1RAP PPP1R15A ZC3HAV1
CRIPTO HTR2B P2RY12 CD74 ZDHHC9 NR3C2 EPHA4 SMAD3 CARD11 DDIT3 TAF6 GRM4 PLEKHG5 MAP3K13 RYK TGFB1 ITGAV NLGN1 TRIM5 TRIM62 RPS3 VCP ZDHHC17 FGF1 CARD10
SEMA4D CCL5 THRB TAB3 HTT CARTPT PRKACA TIFA ZDHHC13 GHRL S100B CD86 DRD5 CTBP2 NTRK2 SIRT1 LARGE1 CASS4 VAV3 TGFBR3 CD36 IL18 PTPN21 CDK5RAP3 VWF
PPIA SMAD4 PTEN IL6 TRIM25 TRAT1 ADRB3 HSPA1B CALCR LPAR1 RIT2 TRIM32 PDGFB FIS1 ZNF268 P2RX4 ADRA1D TRAF1 LAMTOR2 KSR1 IRAK1 SLC9D1 TREML4 LTA EGFR
ILK ZDHHC3 IL27RA FGFR1 PRNP BTK DAG1 HSPA1A DDX3X ADIPOQ HFE ADRB1 TRAF3IP2 HCLS1 RRAGA CARD16 BMP6 TRIM44 BBC3 GOLPH3 FGF17 HBEGF SMARCA4 HCST ITGB1BP1
MST1R SEC13 ROCK2 DHX33 ZBTB7B CXXC5 GDF15 LAMA1 ACTN4 NKX3-1 HDAC3 NR2C2 VAPA ANGPT1 STK3 EGF TRIM38 TGFBR1 FGF20 FADD CSNK2B FGF4 IGF2 RBX1 TREM2
MAP3K7 FGF21 LCK SCHIP1 ACVRL1 FAM193A CCDC88A VIP NTRK1 LAT CC2D1A RASD2 PDGFA PSG9 ZCCHC3 AARS1 RELA INAVA EPHA8 STK4 S100A9 BMPR1A TNFRSF10B ECM1 SOX11
PTPN11 TLR9 CARD9 F3 FRMD6 NDFIP2 ACVR2A FGF18 HMOX1 ERN1 AMBRA1 DDX1 RHOC S100A13 FLNA WNT5A SMCR8 NDFIP1 PIK3CA NPSR1 HRAS PHB2 PDCD4 TRIM22 TRIM52
C18orf32 LTK IGF1 RNF31 RRAGB ERP29 GPR37 TLR3 TERF2IP VAV2 TNFRSF1A KIT FCRL3 PIK3CG CPNE1 NOD1 MFHAS1 C1QTNF4 CAV2 SHARPIN NEUROD2 TICAM2 USP15 NOD2 ZNF622
WDR24 PRDX3 FLCN ADCY7 FGF22 RIPK1 SEMA5A TLR8 IKBKB PTPN14 TGFA TGFB2 NAMPT AMH AGT CCL19 ERBB4 SPRING1 TCF7L2 TNFRSF11A TEK BIRC3 HMGB1 FN1 CYP27B1
CLEC7A ACVR1 TAOK2 IGFBP6 WNT16 IL1B PTK2B GPHRA VAV1 ADRA1B MOS XIAP ADAM8 MIER1 FGF16 LTBR DHX58 FGFR3 BMP4 ROCK1 FLOT2 TCIM IL15RA AKT1 SOX2
TRAF6 PYCARD EDN3 EIF2AK2 CHD5 UNC5B CHUK CBL FGFR2 PRKD1 DLG5 NTRK3 LAMTOR1 PLA2G1B ADRB2 HTR6 IRAK4 CD19 MIB2 SLC35B2 GAPDH KIAA0319 EPGN PLXNB1 ABL1
AXL TFRC JCAD LAPTM5 BST2 EDN1 MADD TNF SLC19A1 LRRC19 ALOX12B YWHAE BCAP31 FGF3 RELN FNIP1 LEP RET GDF11 MAP4K1 NHERF1 TAB2 IL11RA SEPTIN4 SLC20A1
TRIM8 MC1R HUWE1 SLC15A4 TLR4 PRP4K EDN2 PHB1 NTF3 IL12B TFG GCNT2 HEXIM1 TBX1 FRMD1 ATP2C1 P2RX3 TRAF7 FGF6 PELI2 PARK7 PAQR3 LGALS9 UBE2V1 MYOM1
FGF9 LAMTOR3 ATOH8 MTDH TNFSF10 TIAL1 GAB1 CCR7 MARCHF5 WNT4 TSPYL5 FKBP1A ARF5 TICAM1 LACRT DAB2 TTK SHC1 C1QBP SELP CHI3L1 PIK3AP1 JAK2 PRKCB NEK6
DDR1 CAMK2A LTF RIPK2 PPP5C TIRAP TAB1 P2RX5 MAP3K3 LURAP1 APOL3 IGF1R GAS6 TRIM16 LIF RNF39 ARRDC3 BCAR3 PDCD5 IAPP ECT2 IL26 PIK3R5 LGALS1 GRM2
AVPI1 TWSG1 LMO3 IL27 SYK ERBB3 ADTRP XBP1 ADRA1A IKBKG CD81 EDA2R SASH1 PRL GDF5 DVL2 TLR6 LAMTOR5 TRAF5 NFAT5 ARHGAP6 FGR INSR GPR37L1 CD40LG
CASP10 NRXN1 SEMA3E TRIM21 RPL37 SRC PTPRC PIM2 BMPER PMAIP1 RHOA RPS20 CCL21 CDH5 RBCK1 TASL TRIM13 AKAP13 GJA1 TTN PDGFD ENG FGF19 NUP93 TGM2
RASGRF1 CARD14 DAB2IP VEGFA BRD4 S100A8 EFNA1 GPR62 PELI1 PSMA6 PDGFRB PTPN22 TRIM55 RPL23 IRAK1BP1 DDX21 BMP2 TRIM56 OSBPL8 BCL10 PTPN6 NUP62 MRAS FPR2 LAMTOR4
ADAM9 UBD TRADD FLOT1 FGF2 CITED2 BMP7 RWDD3 PTK2 OASL GPR101 CCL3 HGF KLF2 CD27 CX3CL1 FGF8 RTN4 TMEM101 CFLAR BMPR2 FERMT2 CHRNA7 AVPR1B MALT1
VEGFB MN1 ALPK1 NUPR1 GDF2 PDGFC DDR2 FLT1 PIKFYVE HAP1 JMJD8 BTBD10 SOD1 RAMP3 PDGFRA CCDC22 ITGB1 CLEC6A CDH13 SHISA5 IQCJ-SCHIP1 RAF1 PLCG2 LITAF LTB
ADISSP INS F10 CAV1 STAT3 DCN PBLD GHRH MYOC FZD7 TBK1 TNIP2 PRKCA TLR2 THPO CSF3 HAX1 THBS1 THRA AGER ASXL2 GSDME FASLG UNC5CL DRD4
RHEB TRIM15 IL6R TNFSF15 LIN28A GDF7 FBXW11 FSHR INHBA MID2 LILRA5 VDR CUL1 MYD88 ADRA2C PTGIS WDFY1 GFRAL BMP5 PECAM1 ADCYAP1 GATA3 FLT3 IL1A BCLAF1
NPS F2RL1 LIMS1 MEF2C SH2B1 NEDD4 UBE2N

Gene set: Positive Regulation of Intracellular Signal Transduction (GO:1902533)
